# Barrett's adenocarcinoma

Organism: Xenopus laevis
Source: Alliance of Genome Resources disease annotations
Evidence codes: IEA electronic annotation

Associated genes (6):
- cyp26a1.L (cytochrome P450 family 26 subfamily A member 1 L homeolog): marker via orthology, IEA based on CYP26A1 (Hsa)
- cyp26a1.S (cytochrome P450 family 26 subfamily A member 1 S homeolog): marker via orthology, IEA based on CYP26A1 (Hsa)
- gpx3.L (glutathione peroxidase 3 L homeolog): implicated via orthology, IEA based on GPX3 (Hsa)
- gpx3.S (glutathione peroxidase 3 S homeolog): implicated via orthology, IEA based on GPX3 (Hsa)
- gpx7.L (glutathione peroxidase 7 L homeolog): implicated via orthology, IEA based on GPX7 (Hsa)
- gpx7.S (glutathione peroxidase 7 S homeolog): implicated via orthology, IEA based on GPX7 (Hsa)

Identifier: DOID:7941
Synonyms: adenocarcinoma arising in Barrett's mucosa; Barrett adenocarcinoma
Parent terms: is a esophagus adenocarcinoma
